# URA2

Organism: Saccharomyces cerevisiae
Source: Enrichr library PPI Hub Proteins
Set type: proteins that physically interact with the named protein or belong to its complex
Resource: http://amp.pharm.mssm.edu/X2K

Genes (415):
AAP1, AAT1, ABF1, ABF2, ABP140, ACS2, ACT1, ADA2, ADH3, AHA1, AIF1, AKL1, ALD4, ALD5, ALD6, AOS1, APA1, APE2, APJ1, APM1, APM2, ARD1, ARF2, ARO7, ARO9,
ARX1, ASF1, ASP1, ASR1, ATP3, BAT1, BCP1, BMH2, BRX1, BUD7, CAF40, CAM1, CAR1, CBF5, CBK1, CCL1, CCT8, CDC11, CDC16, CDC24, CDC28, CDC33, CDC39, CDC45, CDC48,
CDC60, CDC73, CDC9, CEP3, CHS5, CIC1, CKA1, CMK1, COG4, COG8, COQ6, COX13, CPA2, CRD1, CRM1, CTR9, DBF20, DBP6, DBP8, DCP2, DED1, DED81, DEF1, DIG1, DIM1,
DJP1, DLD1, DLS1, DOA4, DOM34, DOS2, DPS1, ECM10, ECM30, EDC3, ERG13, ERG25, ERG26, ERV25, ESA1, ESF1, EXO84, FAA4, FAL1, FES1, FLC2, FPR4, FSF1, FTH1, FUN19,
FUN30, FUR1, GCD1, GCD11, GCD2, GCD7, GCN1, GCN2, GCN3, GDH1, GDH2, GEA1, GGA2, GGC1, GIM3, GIM5, GIR2, GLC3, GLC7, GLN1, GSP2, GTR2, HAM1, HCR1, HEM13,
HHF1, HIS3, HIS4, HMO1, HOM2, HOS2, HRK1, HRR25, HSP26, HSP42, HSP78, HSP82, HTA2, HTB1, ICE2, IDH2, IES3, ILV1, ILV2, ILV3, INO80, IPI1, IRR1, IST1, IXR1,
JJJ1, JSN1, KAP104, KAP114, KAP120, KAP122, KAP123, KAP95, KEL1, KGD2, KKQ8, KRE33, LAC1, LAP3, LAT1, LCB2, LOC1, LSB3, LYS12, MAE1, MAK21, MAK5, MAM33, MAS1, MCM4,
MCM5, MCR1, MDJ1, MDS3, MES1, MET18, MFT1, MGE1, MHR1, MIR1, MIS1, MLH1, MNN10, MOT1, MPA43, MRD1, MRP1, MRPL22, MRPS5, MRS4, MSH3, MSN2, MSW1, MTC2, MTR10,
MTR4, MYO5, NAB6, NAM7, NAM9, NAP1, NDI1, NHP6A, NIC96, NIF3, NIP1, NMD5, NOG1, NOG2, NOP13, NOP15, NOP2, NOP58, NOP6, NOT3, NPA3, NPL6, NPR1, NRP1, NUG1,
NUP188, NUP49, OKP1, OPI1, OPI10, ORC1, ORC6, PAH1, PCL6, PDA1, PDB1, PDS5, PFD1, PGM1, PHB1, PHB2, PHO81, PHO86, PIC2, PIM1, PIN4, PMP1, POL31, POP2, POR1,
PRI2, PRP28, PRP46, PRS3, PSA1, PSE1, PSY2, PTC2, PTC3, PUF3, PUF4, PUF6, PWP1, PXL1, PYK2, RAD3, RAD51, RBG2, RCO1, REA1, RER2, RFC4, RFS1, RGD1, RGR1,
RIO2, RIX7, RNA1, RPA2, RPA34, RPF2, RPG1, RPL18A, RPL23A, RPN1, RPN13, RPN5, RPO26, RPO41, RPS0A, RRN3, RRP4, RRP42, RRP45, RRP5, RSC1, RSC3, RSC58, RSC8, RTG2,
RTR1, RTS3, RVB1, RVB2, RVS161, RVS167, SAM1, SAP155, SAP185, SCS7, SDA1, SDS24, SEC10, SEC15, SEC16, SEC31, SEC39, SEC5, SEC53, SEC6, SEC63, SFH1, SHQ1, SIN3, SIR2,
SIW14, SKI2, SKS1, SKT5, SLC1, SLX9, SMC3, SMI1, SND3, SNF11, SNU56, SNX41, SOL1, SPT15, SPT8, SQT1, SRB6, SRP14, SRP54, SRP68, SRP72, SSA1, SSA2, SSA3, SSB1,
SSB2, SSE1, SSE2, SSK1, SSZ1, STB6, STE2, STE20, STE4, STI1, SUA7, SUP45, SVL3, SWA2, SWH1, SWI6, SXM1, TAF1, TAF12, TAF2, TAF4, TAF8, TAT1, TEF1, TEF4,
THI3, THR1, TIF1, TIF35, TPS3, TRM44, TRM82, TRP2, TRP3, TSL1, TTI2, TUB3, TUF1, UBA1, UBP1, UBP15, UBP3, UBX5, UFD4, ULP1, URA7, URB2, URN1, UTP15, UTP21,
UTP4, VID24, VID27, VIP1, VPS13, WTM1, YAP1801, YAP1802, YCP4, YDJ1, YHB1, YME2, YML6, YPK1, YTM1
